Adrenal adenoma familial
Homo sapiens, Enrichr library Rare Diseases GeneRIF Gene Lists

Set type: genes associated with a disease
Resource: https://www.ncbi.nlm.nih.gov/gene/about-generif

Genes (36):
LIN28B, NR5A1, GNAS, CACNA1H, LIN28A, NNT, CDKN1B, NR0B1, CYP11B1, GADD45GIP1, MC2R, GADD45G, AIP, UBE2I, PRKAR1A, ATF3, ATP2B3, NR4A2, REG4, ADM, CYP11B2, UCN3, MET, AGTR1, KCNJ5,
CDC73, MAX, ACKR5, APC, SDHB, KCNH2, HGF, SDHA, NR4A1, MEN1, ATP1A1
